Organism: Mus musculus (genes given as human orthologs)
Source: Harmonizome dataset Allen Brain Atlas Adult Mouse Brain Tissue Gene Expression Profiles
Set type: tissue
Association: gene-tissue associations by differential expression of gene across tissues
Measurement: gene expression by in situ hybridization

High expression (584):
MRPL52, APOL2, PTGER1, SSBP1, HIBCH, WNK1, FGF16, ZDHHC3, MPC2, PLPP5, MOB2, AHCYL1, RABGEF1, OSM, RGP1, C1R, MS4A5, ATP6V1G3, SHISAL2B, C3orf62, PTRHD1, RRAGB, TIMM21, SLC44A1, SMIM19,
TMEM102, ATP23, IKBKG, CABLES2, MRPS11, LRRC3C, FGD1, SLC37A4, INSR, NARS1, SIGLEC8, SYT3, LRR1, SENP5, EXOC3L1, PPA1, MRPL3, ABCA5, MRPL34, TSEN15, MYO6, CCDC126, LRPPRC, MRS2, KIF3B,
KCNJ13, PRMT9, WTAP, ACP1, SPATA21, DDX49, MAP1A, SFTPC, MARK1, FITM2, ACTA1, ZMAT1, GPR107, ACO2, BCAS1, LRRC26, NR1D2, UBL3, TTC23, PLP1, ZNF398, MRPL20, KCNJ10, GGA3, RPP14,
POLH, SEC14L4, FBXL8, RBAK, PRKAG1, KCTD8, TIMM8A, MPC1, RECQL, ZNF597, MECR, CDS1, OSBPL7, GHITM, CRYGN, HECTD1, NGDN, SMCO2, PAQR4, TRNP1, ATP5MG, ASAH2, ABCA2, SLC60A2, CHPF2,
CCDC85B, KCNRG, ELMOD2, JAKMIP2, CDR2L, FANCI, SCO1, KRT73, TMEM126B, CKLF, ABHD17A, PDRG1, MRPL47, MVB12B, PITRM1, CDX4, FERMT3, RADX, MRPL16, ITGA9, FBXO40, NDUFB3, ZNF146, MBNL1, ESRRG,
SMAD6, GPX4, HPD, FCHSD2, DIAPH1, ASB10, ZNF605, WDR59, USP8, PCYOX1L, ZNF367, DPYSL3, DDX56, NDUFB6, CHPF, ST13, PTH, FMO3, TREX2, LPCAT2, MRPS10, PYROXD1, NIPBL, THNSL1, GLS2,
HCCS, GANC, MEP1B, ANO10, CPEB3, CFAP107, RNF223, SIAH2, MMP2, ACSS2, PRIMPOL, CCDC191, ZCCHC4, GTPBP3, ENPEP, ZIK1, RCBTB1, CD70, EBAG9, NIF3L1, EIF5A2, GPR183, FSIP1, USP20, NIBAN2,
C9orf50, CXCR3, CHCHD7, N4BP3, ZNF212, SEC11C, TNK2, PSMD5, MRPS2, TDP2, KNOP1, TSEN54, SERF2, OGDHL, PJVK, CAD, SP7, HELQ, KIF2B, RASSF4, KCNA1, TTC39B, TTK, WDTC1, POLR1F,
TIMM10, INHBB, PPIG, SNRPD1, PFKFB3, PARG, DMP1, ITGAX, SMAD7, MTA3, INO80D, SLC29A2, MRPL54, CCDC42, ATF1, MFRP, TRADD, PRXL2A, PIP4K2A, ZSCAN22, KIFC3, SVIP, ATG2A, PIGO, BLOC1S5,
NPB, ELOVL5, PLCD4, ARHGAP9, CEP152, NABP1, PARP2, LYSMD2, OR10W1, TNFAIP3, EIF2AK1, SLC36A1, EPM2A, CPM, TSFM, PRMT3, NDUFA3, HMGXB4, TMEM185A, DAB2, OGDH, ZDHHC1, RWDD1, RUVBL2, BCAT1,
KLHL40, TXNRD1, ITSN1, SHROOM4, FRMD5, NAALADL1, NDUFB2, SALL4, CFAP70, S1PR2, PNPT1, TSC22D3, MGMT, SAXO6, COQ10A, NRG3, PIGG, TAL2, LYPLA1, CAT, PSMC1, DYNLT3, ITGA2, SELENOP, C5AR1,
DDX52, RLIM, HAT1, UFM1, KLHL6, TRMU, EZR, INTS1, MIPOL1, ORC1, DTNBP1, NSRP1, MRPL46, COQ6, NECAP1, NT5C1A, BRSK2, FAM228A, OSTF1, CCDC102A, SLC25A33, ADAMTS3, MUC5B, COX11, GORAB,
GLIS2, OR13G1, DIP2A, PDE12, ATP5MJ, NDUFAB1, NAT9, CCDC121, TGM1, UFD1, AGTR2, IL1A, NOL9, NAP1L4, OCSTAMP, MED28, MVB12A, C5orf47, CTBS, IL40, SACM1L, FES, NOP14, FBXO24, TMEM230,
NFASC, CEP295, BCL2, PHPT1, EDEM3, TLK2, RRN3, RNASEH1, DENR, COQ5, MAP7D2, ARL14EP, KLK14, CKM, MUCL3, EIF2S3, PKLR, WDFY2, FKBP7, ING3, XAF1, PROSER1, ACTL7A, MUTYH, SLC45A4,
SKA2, CENPL, POM121L2, SLC39A7, EPAS1, WARS1, VGLL1, FBLN7, H1-6, PSTK, NAALAD2, S100A13, CEP290, ERICH1, NIPA1, HCN2, DRC2, IVD, KHK, GPCPD1, RDH14, ARL6IP6, IFNB1, GEMIN8, TFDP2,
FANCM, HADHB, SIK3, TP53BP2, RIBC1, NXPE2, PALS1, NEFH, KIAA1614, TMEM26, CLMP, NDRG1, NR1H2, ANKRD9, SLC28A1, BCHE, KLHL30, LMAN2, ALKBH6, IREB2, EPC2, FGF18, GPR137, MPHOSPH9, SPRR3,
ESRP2, PLAA, SLC16A1, TTR, HTRA4, SIX6, DMAP1, STEAP1, KLK6, POLRMT, CDV3, OCEL1, NFKBID, CIDEC, CCR9, STPG3, ASXL2, CPLX1, NUDT19, GAS2, LYSMD1, SORD, ODF1, RFT1, KYAT3,
UQCR10, CCDC110, ATP1A4, ASXL1, TDRP, TIGAR, SAR1B, QRSL1, IL7, PHOSPHO1, SSUH2, MSANTD3, SFR1, FBXO5, POFUT2, RP1, LPIN3, LRRC47, MRPS18A, BICD2, SPIRE2, CCDC25, CA2, ENPP2, PPP3CC,
COX5A, MRPL17, TRIM72, RAD23A, PTPRCAP, PAQR9, PI4K2B, CRYAB, STK24, SIAE, GPR157, TCAF2, MSC, ZNF449, RPGRIP1L, TALDO1, FUT9, B3GALT5, FNTA, KBTBD3, SCRT1, COG7, NACC2, GAS6, TMEM135,
SDF2, PLD1, CDKN3, PLEKHH1, CFL2, HNF1A, ITPR2, IKBIP, PDHB, ALG1, SYMPK, TMEM207, PABIR1, HEXIM1, HAPLN4, CC2D1B, GTF2B, DGAT1, CDK8, ACYP2, ADPRM, VAMP8, IFT88, CFAP263, CUL5,
NSD1, C1orf116, ARMC3, NOP10, GLRB, TSG101, NUDT7, RPF1, PEX5L, NAALADL2, IQSEC3, GSKIP, LRRFIP1, EAF1, EEF1AKMT2, TRIM37, SLC25A25, RIOX1, PKN3, DMRT3, IP6K3, CEP43, MIEN1, SPP1, RALGAPA1,
ZYX, GATA1, RSL1D1, GNE, ITGB1BP2, TMEM106A, HAS1, CCDC68, CEP128, LAMTOR4, BRI3, HADHA, HHATL, RNMT, SPR, ZCCHC2, GLTPD2, IRAG2, NDUFS1, KRT222, MFAP3L, POLM, TFEB, SELENOI, NEK4,
CLGN, DTNB, DDX51, CACNG7, SLC10A3, C1orf159, ZNF787, TRIM16, DNAJC18, HAS3, NAXE, ZMYM1, NUAK2, TMEM86B, CLMB, HTRA2, NPC1, STK31, DCAF15, SCRN2, PRKAA1, MRPL13, DQX1, THOP1, CCSER2,
RO60, APOO, FBXW10, SMIM1, ACKR4, SLC9A1, DEXI, GLRX, NUFIP2

Low expression (408):
RAMP1, MPO, PCDH18, SLC14A2, SCN3B, RNF183, COL25A1, ZNF667, STXBP2, AKNAD1, CALHM5, PDE4B, FCER2, GNAT2, SLC33A2, PTPRU, POGLUT2, TIPE3, GRIK5, PNRC2, ACTN2, CCDC15, CCL5, LHFPL2, EXOC6,
PDE3B, CIMAP1A, PDLIM5, FBXL6, REG3G, MANSC1, GHRHR, CNGA4, DNASE1, LTK, CRABP2, MARVELD1, CST11, POU5F1, NOS3, CASD1, PSME1, C19orf44, ASTN1, CXADR, FZD2, SERPINB13, FLRT3, DCAF7, RBM4B,
PCDHGA12, SPINDOC, OSBPL3, MYOCD, ZNF778, PSAPL1, VAMP2, CXCL13, TAF12, MPZL1, RTN4RL1, TRPM6, ADAM10, TRPV1, MMP17, JPH4, TFAP2D, MFSD2A, RHAG, BPIFB3, SLC25A38, PCDHA5, MCM3, CPNE7, UGT2A2,
IYD, PAMR1, CYP21A2, HOOK1, CRYL1, CDH11, SP4, TGFB1I1, PER1, FOXJ2, SLX9, CSF3R, PCDHA11, HSPA1L, PEX12, GSTO2, VWDE, KCNQ5, CPNE5, SCN2A, CHRM4, FBXW4, SLC12A7, TPH2, AHCTF1,
GAP43, LRATD1, SLC6A6, AMELY, ARID1B, GABRB1, CLDN8, FBXL19, NOX4, CLEC1B, TM7SF3, PCSK1, LRRC10, COMMD3-BMI1, GBP5, IGFBP1, UTP15, DMBT1, RHBDF1, NXPH2, ARHGEF7, GNG12, ITGA11, SFRP4, PGAP1,
CEP68, AMN, DAGLA, DICER1, ADAMTS9, ASIC2, PDGFRA, GPRIN1, RASL11A, CACNA1E, C3AR1, CRIP1, EIF4ENIF1, NPY, CAPN10, PRG2, PPEF2, TNFSF13, MED1, PCDHA9, HPCAL4, TRPS1, HPX, SLCO2A1, RNF186,
SH3RF3, DISP3, ADCY6, SURF6, LRRIQ4, LIX1, UNC93A, NCK2, TENM4, GNB1L, SBF2, CRNKL1, VSIR, CCDC116, TFAP2E, FOXF2, BDNF, FBXL16, HTR1A, NT5C, EFHB, MSR1, UBE2G2, PRKG2, CLYBL,
RASAL1, SERPINA11, PRRC2B, NTF3, CUTC, SYT10, CALCRL, RAG1, PCDHB5, PARD6B, BRINP1, KCNA5, BCL11A, PFN4, SLC36A2, PRR9, NCOR1, ALG9, RHCG, PCDHA3, ADRA2B, SESTD1, NUPR1, CLNK, NTSR2,
IRF7, PELI1, NCOA5, RTCB, THAP1, EIF4EBP1, SAR1A, SLC25A29, STX1A, GRM7, PRPH2, SNAI2, CDK5R1, LCN6, SENP7, KCNT2, SGSM2, UNK, TMEM79, BOLL, PARD3, ELF4, SLTM, ZNF608, KCNB1,
CHAC1, PCDHGA11, SHC1, CAMK2B, CELF5, TREM1, CHD1L, GPR153, IGFBP3, ERAS, KDM6A, CGA, LHFPL1, ANKS4B, MCFD2, AADAC, HOXA10, SPATA2, UQCRQ, SETBP1, OSGEP, CCDC28B, RNF138, RFX1, SOX4,
SLC1A5, MIMS2, SLC6A7, PCDHA10, CNOT3, SLC35A1, MAOB, DLX6, DGKG, UTP4, COMMD10, BCL3, CEACAM20, UNC5D, GARNL3, LRRC3B, GPR17, TMEM64, TWF2, RFX3, TMEM119, DNTT, RASSF1, F2RL2, CHRM1,
ZMYND8, LRTM1, GNAO1, MED7, NT5C2, AUTS2, SAG, APOA5, SUSD5, LOC728392, TRHDE, ADAMTS18, AGAP2, TMEM236, STK32B, GAS2L1, FAH, RFLNB, AATF, CPA5, IFT54, LRRC15, GRIA1, CCND1, FAM76A,
PEX11G, B3GALT2, CPSF7, PDE1A, C1QC, GRN, ARPC1B, TSSK2, RXRG, SLC25A35, AIPL1, GLCE, TEX38, ALDOB, SHC2, DMRTA1, CXCR4, MICOS10, CPA1, VDR, FAM53A, C9orf43, HES1, DNMT3L, ZMYM3,
FOXA1, IL10RB, GPR146, CYP2C9, SLC25A43, C11orf91, MINAR2, FANCB, SYT9, ARF3, CNIH3, ACTL7B, NFRKB, SYNPO, VSIG10L, LAMA4, BNC1, TMEM240, MYBPC2, KCNG3, CXorf66, CCN4, HYAL1, TMEM183A, TTYH3,
IL34, CRY2, TSLP, P2RY12, CD46, RFC4, AP3M2, ARVCF, GABRA4, LYPLAL1, KANK1, AK2, PPP1R14C, PRDM6, KLK12, C20orf141, SLC66A1, STUM, RTL4, DSG4, ZNRF1, PBK, GTF3C2, SCN3A, LCN2,
BPIFB4, WNT2, RAD51AP1, MTX2, C1D, GRIK1, PLEKHM1, LY6H, C1QTNF9B, RAB3B, ZNF354A, RGMA, CNTN3, CDH8, HIF1A, ICA1L, LCTL, PPRC1, ANXA13, PLIN2, RELL1, SYN2, EPHA7, SEMA4D, CDH9,
NME3, CGGBP1, FAM120C, ASPDH, TLR9, PRDM1, ACKR2, PCDHGA10

Set: superficial stratum of r3Ve
